GOBP_NEGATIVE_REGULATION_OF_CATECHOLAMINE_SECRETION
Mus musculus, MSigDB 2026.2.Mm, GO biological process

negative regulation of catecholamine secretion

Exact source: GO:0033604

Members (22):
Adra2a Adra2c Crhr1 Drd2 Crhr2 Cnr1 Abat Gck Chga Ptger3 P2ry1 Entpd1 Syt4 Myo5a Crh Gabbr1 Hc Ptgs1 P2ry12 Agtr2 Ghsr Syt11
